GO term: ADP:phosphate antiporter activity
Species: Xenopus laevis
Database: Gene Ontology annotations
Description: Enables the transfer of ADP from one side of a membrane to the other according to the reaction: ADP(out) + phosphate(in) = ADP(in) + phosphate(out).
Identifier: GO:0140988
Synonyms: ADP:inorganic phosphate antiporter activity; inorganic phosphate:ADP antiporter activity
Parent terms: is a ADP transmembrane transporter activity; is a organophosphate:phosphate antiporter activity
Aspect: molecular function
Evidence codes: ISS sequence or structural similarity

Genes annotated directly (2):
- slc25a24.S (solute carrier family 25 member 24 S homeolog): enables, ISS
- slc25a24.L (solute carrier family 25 member 24 L homeolog): enables, ISS
